Organism: Homo sapiens
Source: GenCC gene-disease validity submissions

Genes (1):
- SMC1B (structural maintenance of chromosomes 1B): limited (autosomal dominant, Ambry Genetics)

Disease: gonadal dysgenesis
Identifier: MONDO:0001967
